response to fenofibrate
Homo sapiens, Gene Ontology annotations

Any process that results in a change in state or activity of a cell or an organism (in terms of movement, secretion, enzyme production, gene expression, etc.) as a result of a fenofibrate stimulus.

Identifier: GO:1901557
Parent terms: is a response to ether; is a response to ketone
Aspect: biological process
Evidence codes: IEA electronic annotation; ISS sequence or structural similarity

Genes annotated directly (2):
- ABCB4 (ATP binding cassette subfamily B member 4): involved in, ISS; IEA
- UCP3 (uncoupling protein 3): involved in, IEA
